ZNF283 (zinc finger protein 283)
Homo sapiens, ChEA3 tissue library, ovary

Content: genes co-expressed with the factor in samples of this tissue

Co-expressed genes (300):
TRAPPC3L, AC008565.1, SERTAD4BP, AL691477.1, NECTIN4-AS1, MIPOL1, RPAP2, IGHVII-30-43, AC090154.1, AL132640.1, AC131263.1, SCAI, RP11-814E24.1, SKINT1L, SOD2, AC092933.4, TBC1D8B, RP11-536C10.3, MAB21L3, AC007347.1, AC073657.1, BLOC1S6, UBXN2A, ARMC10, KIAA1328,
PDE12, FAM241A, SLC35A3, ZNF37A, NOPCHAP1, ZNF7, PARP15, C12orf76, AC004824.1, AC004824.2, AC093826.1, AL596220.1, KCNJ6, AC079248.1, BORCS8, ZNF506, SRD5A1, ASB3, HNRNPA1P54, NUPR1, ODF2L, STK33, SLC25A40, L2HGDH, CLN5,
MYLK3, PCDHA4, YIPF4, OPHN1, FSIP2, CYB5R5, CHP2, ZNF699, ASTN2, CCDC122, AL354828.2, AC144838.2, ZNF562, CYB5R4, PIPSL, SAG, ACTR3BP2, MROH7, TCAF2, RP11-74M13.4, PCSK5, KLRD1, CCDC125, GABPB2, REXO1L1P,
ADAMTSL3, AC007326.1, CT476828.21, CT476828.5, ZNF765, ZSCAN30, FAM221A, ZNF431, THUMPD1, ABRAXAS1, CFAP69, FAM228B, AC073333.1, CDKL5, RO60, NEDD4, CCT6B, ADAMTS4, ATP10B, SLC4A1APP2, SUGT1, MTCO1P49, AC073072.1, CFAP53P1, HLA-DQA1,
RP11-59E19.3, ZNF26, MORC4, MTND2P7, CTB-159G17.3, PABIR3, FRK, TRIM72, YAF2, RP11-484L7.2, ZNF829, ABCC9, ZNF519, SLC38A6, ADAM32, METTL2B, TRIM59, ZNF528, AC009060.1, ZNF493, HOOK3, BAZ2B, DPPA4, AC018717.2, AGO3,
CT476828.20, EPB41L4A, TAF8, CBX1P5, SLC35E3, RP11-124L9.2, HHLA1, PPP1R26P3, PABPC1P12, MTCYBP15, FBXL2, NNT, KIAA1143, ZBTB25, DUX4L19, RP1-223H12.5, RP11-740C1.2, ETV3L, ZNF445, GNRHR2, FBXO22, IFT81, RP11-44M6.3, ZNF37BP, WDPCP,
INIP, COL11A2P1, ZNF529, RASEF, MROH4P, PPIP5K2, AC073065.3, DMAC2L, MTCO3P39, MTND2P33, TOR1AIP2, ZNF268, CCDC169, NPM1P40, LYRM7, PUS7L, TMEM45A, MTND5P17, ZFP30, AL645728.1, HTN1, ZNF585B, FZD4, ZNF426, ZNF85,
TOGARAM2, RP11-25D10.2, MTND2P20, MTND6P2, MTCO1P47, CCNT2P1, POU5F2, ZNF66, CYSLTR1, MPTX1, HELB, NEGR1, SLC1A6, ZBTB8A, ZNF681, SSTR2, MRPL42, TIGD1, ACADSB, SMAD2, PEAK1, XPNPEP3, RP11-234B24.5, MTCO1P8, AP4S1,
DUX4L17, AHR, IGHVII-20-3, CPLANE1, CTD-2008O4.1, MTND6P25, MTND6P15, SFT2D2, CEPT1, AC009977.1, APOL4, RICTOR, MFN1, CDC27P3, IKZF3, MTND2P22, EFCAB11, AL353898.1, RP11-536P16.3, KANSL1L, MTND2P15, TMEM106B, HERC4, CYP11B1, POU2AF1,
CTA-369K23.1, KPNA5, TRMT9B, LRRC57, HHLA2, GABRP, OPRD1, FBXO48, ZNF440, LRMDA, NEFMP1, EIF2AP4, ZNF556, SLC33A1, MOG, RP11-361M4.1, LDHAL6CP, OR7E19P, RP11-953B20.2, ZNF273, SLC30A7, TBC1D12, SGO1P2, SENP7, ZNF542P,
RP11-1E11.2, SEPTIN14, PNPT1, CCDC30, FMO10P, ZYG11B, TMEM212, HLA-V, MTND6P20, MARK2P11, ZNF543, ZC3H11D, STAG2, IGHVII-23-1, ZNF396, SEPTIN7P2, SPINK9, MTND2P4, BTBD7P1, ZNF280D, ZNF382, RP11-335L23.2, ATP9B, ZNF44, THAP6,
RP11-1217F2.17, CARF, ZNF844, ZNF470, ZNF548, RP11-417J1.3, CTD-2245F17.3, OR4A14P, PCMTD1, PEX26, ZNF285, FARSBP1, RP11-68D16.2, CHMP1B2P, GMEB1, RP11-111M22.2, DDHD1, CUL5, ADAP1, SDHAF4, INTU, AC009313.2, OR10J9P, TMEM33, ZNF451
